Organism: Escherichia coli K-12
Source: Gene Ontology annotations
Aspect: molecular function
Evidence codes: IBA biological aspect of ancestor; IDA direct assay; IEA electronic annotation; NAS non-traceable author statement

Genes annotated directly (6):
- bglH (cryptic carbohydrate-specific outer membrane porin): enables, IDA PMID:10027967; IBA
- lamB (maltose outer membrane channel/phage lambda receptor protein): enables, IBA
- malE (maltose ABC transporter periplasmic binding protein): enables, IEA
- ydeA (putative exporter YdeA): enables, IEA
- yiaM (2,3-diketo-L-gulonate:Na(+) symporter - membrane subunit): enables, IDA PMID:16385129
- yiaN (2,3-diketo-L-gulonate:Na(+) symporter - membrane subunit): enables, IDA PMID:16385129; IBA

Complexes and other annotated entities (2):
- sgcABC sugar permease enzyme II complex: enables, NAS PMID:1100608
- YiaMNO tripartite ATP-independent periplasmic transporter complex: enables, NAS PMID:16385129

Further genes annotated to more specific terms (86):
- gntT (high-affinity gluconate transporter)
- glvB (putative PTS enzyme II component GlvB)
- setC (putative exporter SetC)
- treB (trehalose-specific PTS enzyme IIBC component)
- malX (PTS enzyme IIBC component MalX)
- nanC (N-acetylneuraminate outer membrane channel)
- melB (melibiose:H(+)/Na(+)/Li(+) symporter)
- lacY (lactose permease)
- ompG (outer membrane porin G)
- setA (sugar exporter SetA)
- fruB (fructose-specific PTS multiphosphoryl transfer protein FruB)
- mglA (D-galactose/methyl-galactoside ABC transporter ATP binding subunit)
- agaB (cryptic galactosamine-specific PTS enzyme IIB component)
- gfcE (putative exopolysaccharide export lipoprotein GfcE)
- dgoT (D-galactonate:H(+) symporter)
- frvB (putative PTS enzyme IIBC component FrvB)
- mngA (2-O-alpha-mannosyl-D-glycerate specific PTS enzyme II)
- yjhF (putative transporter YjhF)
- setB (sugar exporter SetB)
- bglF (cryptic beta-glucoside specific PTS enzyme II/BglG kinase/BglG phosphatase)
- srlB (sorbitol-specific PTS enzyme IIA component)
- ttdT (L-tartrate:succinate antiporter)
- ygbN (putative transporter YgbN)
- idnT (L-idonate/5-ketogluconate/gluconate transporter)
- ptsG (glucose-specific PTS enzyme IIBC component)
- chbA (N,N'-diacetylchitobiose-specific PTS enzyme IIA component)
- hcaT (putative 3-phenylpropionate transporter)
- araG (arabinose ABC transporter ATP binding subunit)
- gntU (low-affinity gluconate transporter)
- dsdX (D-serine transporter)
- glvC (putative PTS enzyme II component GlvC)
- sgcB (putative PTS enzyme IIB component SgcB)
- ycjN (putative ABC transporter periplasmic binding protein YcjN)
- cmtB (mannitol-specific PTS enzyme IIA component CmtB)
- malF (maltose ABC transporter membrane subunit MalF)
- mglC (D-galactose/methyl-galactoside ABC transporter membrane subunit)
- ascF (cryptic beta-glucoside specific PTS enzyme IIBC component)
- gntP (fructuronate transporter)
- chbB (N,N'-diacetylchitobiose-specific PTS enzyme IIB component)
- exuT (hexuronate transporter)
- frwB (putative PTS enzyme IIB component FrwB)
- gatA (galactitol-specific PTS enzyme IIA component)
- malK (maltose ABC transporter ATP binding subunit)
- fucP (L-fucose:H(+) symporter)
- xylE (D-xylose:H(+) symporter)
- frwC (putative PTS enzyme IIC component FrwC)
- araH (arabinose ABC transporter membrane subunit)
- pgaA (partially deacetylated poly-beta-1,6-N-acetyl-D-glucosamine export outer membrane porin)
- ulaA (L-ascorbate specific PTS enzyme IIC component)
- mtlA (mannitol-specific PTS enzyme IICBA component)
- ytfR (galactofuranose ABC transporter putative ATP binding subunit)
- gatB (galactitol-specific PTS enzyme IIB component)
- fryA (putative PTS multiphosphoryl transfer protein FryA)
- malG (maltose ABC transporter membrane subunit MalG)
- araE (arabinose:H(+) symporter)
- fryB (putative PTS enzyme IIB component FryB)
- kdgT (2-dehydro-3-deoxy-D-gluconate:H(+) symporter)
- wza (outer membrane polysaccharide export protein Wza)
- srlE (sorbitol-specific PTS enzyme IIBC1 component)
- chbC (N,N'-diacetylchitobiose-specific PTS enzyme IIC component)
- frvA (putative PTS enzyme IIA component FrvA)
- alsA (D-allose ABC transporter ATP binding subunit)
- glpF (glycerol facilitator)
- manX (mannose-specific PTS enzyme IIAB component)
- agaD (cryptic galactosamine-specific PTS enzyme IID component)
- rbsC (ribose ABC transporter membrane subunit)
- yadI (putative PTS enzyme IIA component YadI)
- ulaB (L-ascorbate specific PTS enzyme IIB component)
- murP (N-acetylmuramic acid-specific PTS enzyme IICB component/anhydro-N-acetylmuramic acid transporter)
- ulaC (L-ascorbate specific PTS enzyme IIA component)
- fryC (putative PTS enzyme IIC component FryC)
- xylG (xylose ABC transporter ATP binding subunit)
- cmtA (mannitol-specific PTS enzyme IICB component CmtA)
- sgcA (putative PTS enzyme IIA component SgcA)
- nagE (N-acetylglucosamine-specific PTS enzyme IIABC component)
- frwD (putative PTS enzyme IIB component FrwD)
- manZ (mannose-specific PTS enzyme IID component)
- ptsN (phosphotransferase system enzyme IIA(Ntr))
- sgcC (putative PTS enzyme IIC component SgcC)
- araF (arabinose ABC transporter periplasmic binding protein)
- manY (mannose-specific PTS enzyme IIC component)
- galP (galactose:H(+) symporter)
- rhaT (rhamnose/lyxose:H(+) symporter)
- agaV (N-acetyl-D-galactosamine specific PTS enzyme IIB component)
- fruA (fructose-specific PTS multiphosphoryl transfer protein FruA)
- rbsA (ribose ABC transporter ATP binding subunit)

GO term: carbohydrate transmembrane transporter activity
Enables the transfer of carbohydrate from one side of a membrane to the other.
Identifier: GO:0015144
Parent terms: is a transmembrane transporter activity
Child terms with annotated genes: carbohydrate:monoatomic cation symporter activity (17); protein-N(PI)-phosphohistidine-carbohydrate phosphotransferase activity (37); gluconate transmembrane transporter activity (7); oligosaccharide transmembrane transporter activity (12); polysaccharide transmembrane transporter activity (4); glycerol transmembrane transporter activity (1); tartrate transmembrane transporter activity (1); L-idonate transmembrane transporter activity (1); mannitol transmembrane transporter activity (2); galactitol transmembrane transporter activity (1); ABC-type carbohydrate transporter activity (9); sugar transmembrane transporter activity (30); protein-phosphocysteine-sugar phosphotransferase activity (29)
